Human alphaherpesvirus 1 strain CVG-2: curated Gene Ontology annotations
Source: UniProt-GOA
Evidence codes: ISS sequence or structural similarity

host cell cytoplasm (cellular component, GO:0030430)
- RL1 (Neurovirulence factor ICP34.5): located in, ISS

host cell nucleus (cellular component, GO:0042025)
- RL1: located in, ISS
